Organism: Homo sapiens
Source: Harmonizome dataset HMDB Metabolites of Enzymes
Set type: metabolite
Association: protein-metabolite associations by manual literature curation
Measurement: association by literature curation

Genes (34):
SLC27A1, APOE, MGLL, LIPC, LIPA, APOB, LPL, CETP, PNPLA3, DGAT1, P4HB, PLB1, CPT1A, PNPLA4, LIPF, MOGAT1, LIPE, CES1, LIPG, PNLIP, CEL, APOA5, APOC3, CD36, MOGAT3,
PNLIPRP1, CPT1B, APOA1, DGAT2, CPT2, APOA4, MTTP, PNLIPRP2, MOGAT2

Gene set: TG(20:4(5Z,8Z,11Z,14Z)/20:2n6/o-18:0)
Link: http://www.hmdb.ca/metabolites/HMDB54209
